Organism: Mus musculus
Source: CellMarker 2.0
Tissue: Muscle
Condition: normal

Marker genes (4):
- Acan (aggrecan): experiment (PMID 33304744)
- Sox5 (SRY (sex determining region Y)-box 5): experiment (PMID 33304744)
- Sox9 (SRY (sex determining region Y)-box 9): experiment (PMID 33304744)
- Col2a1 (collagen, type II, alpha 1): experiment (PMID 33304744)

Cell type: Osteocyte, Muscle
Cell Ontology: CL:0000137
Papers: Atlas of Musculoskeletal Stem Cells with the Soft and Hard Tissue Differentiation Architecture. Advanced science (Weinheim, Baden-Wurttemberg, Germany) 2020 (PMID 33304744)
